Organism: Homo sapiens
Source: Probes & Drugs

Targets (4):
- CLK4 (CDC like kinase 4): biochemical pActivity 6.85
- PHKG1 (phosphorylase kinase catalytic subunit gamma 1): biochemical pActivity 7.11
- ROCK2 (Rho associated coiled-coil containing protein kinase 2): biochemical pActivity 6.03
- FLT3 (fms related receptor tyrosine kinase 3): inhibitor; biochemical pActivity 8.2; cellular pActivity 8.18

Compound: JH-IX-179
